Kinase: HASPIN (histone H3 associated protein kinase)
Species: Homo sapiens
Database: PTMsigDB
Category: kinase substrate sites from in vitro kinase-to-phosphosite screens

Substrates and sites (20):
- HASPIN (histone H3 associated protein kinase): S143; S151; S349; S353; S287; S288; T289
- HNRNPA2B1 (heterogeneous nuclear ribonucleoprotein A2/B1): S351
- HNRNPA3 (heterogeneous nuclear ribonucleoprotein A3): S333
- NDRG3 (NDRG family member 3): T240
- NOP58 (NOP58 ribonucleoprotein): S440
- PGM2L1 (phosphoglucomutase 2 like 1): S175
- RACGAP1 (Rac GTPase activating protein 1): T251
- RPL23A (ribosomal protein L23a): T42
- RPL29 (ribosomal protein L29): T151; T155
- RPL32 (ribosomal protein L32): S105
- RPL8 (ribosomal protein L8): T143
- RPS14 (ribosomal protein S14): T107; T140
- RPS28 (ribosomal protein S28): T21
- RPS7 (ribosomal protein S7): T121; T123
- RRP12 (ribosomal RNA processing 12 homolog): S1159
- SRRM2 (serine/arginine repetitive matrix 2): S1099
- SRSF10 (serine and arginine rich splicing factor 10): S133
- STIP1 (stress induced phosphoprotein 1): T145
- TJP1 (tight junction protein 1): T1087
- ZRANB2 (zinc finger RANBP2-type containing 2): S181
